Organism: Xenopus tropicalis
Source: Gene Ontology annotations
Aspect: biological process
Evidence codes: IBA biological aspect of ancestor

Genes annotated directly (2):
- entpd4 (ectonucleoside triphosphate diphosphohydrolase 4): involved in, IBA
- entpd7 (ectonucleoside triphosphate diphosphohydrolase 7): involved in, IBA

GO term: UDP catabolic process
The chemical reactions and pathways resulting in the breakdown of UDP, uridine (5'-)diphosphate.
Identifier: GO:0006256
Synonyms: UDP breakdown; UDP catabolism; UDP degradation
Parent terms: is a pyrimidine ribonucleoside diphosphate catabolic process; is a pyrimidine ribonucleotide catabolic process; is a UDP metabolic process
